Organism: Bos taurus
Source: Gene Ontology annotations
Aspect: biological process
Evidence codes: ISS sequence or structural similarity

Genes annotated directly (1):
- DNM2 (dynamin 2): involved in, ISS

GO term: vesicle scission
The membrane scission process that is the final step in the formation of a vesicle, leading to separation from its parent membrane. Vesicle scission involves the constriction of a neck-forming protein complex, consisting e.g. of dynamin, around the budded membrane, leading to vesicle closure during its separation from the parent membrane.
Identifier: GO:0099050
Parent terms: is a membrane fission
